Phenotype: Progressive gait ataxia
Species: Homo sapiens
Database: Human Phenotype Ontology gene annotations
Description: A type of gait ataxia displaying progression of clinical severity.
Identifier: HP:0007240
Synonyms: Gait ataxia, progressive
Parent terms: is a Gait ataxia

Genes with this phenotype in their diseases (29):
- PEX10 (peroxisomal biogenesis factor 10): Autosomal recessive ataxia due to PEX10 deficiency (ORPHA:247815, frequent)
- MTPAP (mitochondrial poly(A) polymerase): Autosomal recessive spastic ataxia-optic atrophy-dysarthria syndrome (ORPHA:254343, frequent)
- GABRA1 (gamma-aminobutyric acid type A receptor subunit alpha1): Dravet syndrome (ORPHA:33069, very frequent)
- ATP13A2 (ATPase cation transporting 13A2): Autosomal recessive spastic paraplegia type 78 (ORPHA:513436, very frequent)
- CACNA1A (calcium voltage-gated channel subunit alpha1 A): Familial or sporadic hemiplegic migraine (ORPHA:569, frequent)
- PSAP (prosaposin): Metachromatic leukodystrophy, adult form (ORPHA:309271, occasional); Metachromatic leukodystrophy, late infantile form (ORPHA:309256, frequent); Metachromatic leukodystrophy, juvenile form (ORPHA:309263, occasional)
- PRRT2 (proline rich transmembrane protein 2): Familial or sporadic hemiplegic migraine (ORPHA:569, frequent)
- ATXN3 (ataxin 3): Machado-Joseph disease type 3 (ORPHA:276244, frequent); Machado-Joseph disease type 2 (ORPHA:276241, frequent); Machado-Joseph disease type 1 (ORPHA:276238, frequent)
- ATP1A2 (ATPase Na+/K+ transporting subunit alpha 2): Familial or sporadic hemiplegic migraine (ORPHA:569, frequent)
- SETX (senataxin): spinocerebellar ataxia, autosomal recessive, with axonal neuropathy 2 (OMIM:606002)
- FA2H (fatty acid 2-hydroxylase): Fatty acid hydroxylase-associated neurodegeneration (ORPHA:329308, very frequent)
- SCN2A (sodium voltage-gated channel alpha subunit 2): Dravet syndrome (ORPHA:33069, very frequent)
- PCDH19 (protocadherin 19): Dravet syndrome (ORPHA:33069, very frequent)
- SPTBN2 (spectrin beta, non-erythrocytic 2): Spectrin-associated autosomal recessive cerebellar ataxia (ORPHA:352403, frequent)
- SCN1A (sodium voltage-gated channel alpha subunit 1): Dravet syndrome (ORPHA:33069, very frequent); Familial or sporadic hemiplegic migraine (ORPHA:569, frequent)
- SACS (sacsin molecular chaperone): Charlevoix-Saguenay spastic ataxia (OMIM:270550)
- TWNK (twinkle mtDNA helicase): sensory ataxic neuropathy, dysarthria, and ophthalmoparesis (OMIM:607459)
- POLG (DNA polymerase gamma, catalytic subunit): sensory ataxic neuropathy, dysarthria, and ophthalmoparesis (OMIM:607459)
- GABRG2 (gamma-aminobutyric acid type A receptor subunit gamma2): Dravet syndrome (ORPHA:33069, very frequent)
- ALDH18A1 (aldehyde dehydrogenase 18 family member A1): Autosomal dominant spastic paraplegia type 9B (ORPHA:447757, frequent)
- ARSA (arylsulfatase A): Metachromatic leukodystrophy, adult form (ORPHA:309271, occasional); Metachromatic leukodystrophy, late infantile form (ORPHA:309256, frequent); Metachromatic leukodystrophy, juvenile form (ORPHA:309263, occasional)
- ANO10 (anoctamin 10): Adult-onset autosomal recessive cerebellar ataxia (ORPHA:284289, frequent)
- UBE3A (ubiquitin protein ligase E3A): Angelman syndrome (OMIM:105830)
- SCN9A (sodium voltage-gated channel alpha subunit 9): Dravet syndrome (ORPHA:33069, very frequent)
- EEF2 (eukaryotic translation elongation factor 2): Spinocerebellar ataxia type 26 (ORPHA:101112, very frequent)
- TPP1 (tripeptidyl peptidase 1): Childhood-onset autosomal recessive slowly progressive spinocerebellar ataxia (ORPHA:284324, frequent)
- SCN1B (sodium voltage-gated channel beta subunit 1): Dravet syndrome (ORPHA:33069, very frequent)
- MT-ATP6 (mitochondrially encoded ATP synthase 6): NARP syndrome (ORPHA:644, frequent)
- GJB1 (gap junction protein beta 1): X-linked progressive cerebellar ataxia (ORPHA:1175, frequent)
